Organism: Homo sapiens
Source: Enrichr library BioPlex 2017
Set type: proteins that physically interact with the named protein or belong to its complex
Resource: http://bioplex.hms.harvard.edu/

Genes (37):
ATP1B3, CCDC69, SAV1, STN1, ABI2, RAPGEF6, DCP1B, AGRP, CELA2B, DNAJC10, EGFL7, PKP2, EDC3, DEFA1, WFDC2, GNB2, NAPSA, ZNF408, NAB2, SAMTOR, SPACA4, CACNG5, TAFA3, PLA2G10, CLEC4M,
INAVA, AHCYL2, ZC3HC1, CTSO, FBXO6, OTUD5, ZFP41, CD68, ADAMTSL1, SERPING1, FLYWCH2, ZNF517

Gene set: GRN
